Organism: Rattus norvegicus
Source: Gene Ontology annotations
Aspect: biological process
Evidence codes: IBA biological aspect of ancestor; IEA electronic annotation; IMP mutant phenotype; ISO sequence orthology

Genes annotated directly (4):
- Zdhhc1 (zDHHC palmitoyltransferase 1): involved in, ISO
- Abhd17b (abhydrolase domain containing 17B, depalmitoylase): involved in, IBA; IEA; ISO
- Abhd17a (abhydrolase domain containing 17A, depalmitoylase): involved in, IMP (happens during axonogenesis; has input UniProtKB:Q63560) PMID:28521134; IBA
- Abhd17c (abhydrolase domain containing 17C, depalmitoylase): involved in, IBA; IEA; ISO

Further genes annotated to more specific terms (10):
Rock2 Rdx Mgat3 Nf2 Msn Egf Dtx3l Vegfa Ezr Sorl1

GO term: positive regulation of protein localization to endosome
Any process that activates or increases the frequency, rate or extent of protein localization to endosome.
Identifier: GO:1905668
Synonyms: positive regulation of protein localisation in endosome; positive regulation of protein localization in endosome; up regulation of protein localisation in endosome; up regulation of protein localization in endosome; up regulation of protein localization to endosome; up-regulation of protein localisation in endosome
Parent terms: is a positive regulation of protein localization; is a regulation of protein localization to endosome
Regulates: positively regulates protein localization to endosome
Child terms with annotated genes: positive regulation of protein localization to early endosome (10)
